# cis-Golgi network membrane

Organism: Homo sapiens
Source: Harmonizome dataset GO Cellular Component Annotations 2025
Set type: cellular component
Association: gene-cellular component associations from curated gene annotations
Measurement: association by literature curation

The lipid bilayer surrounding any of the compartments that make up the cis-Golgi network. (Gene Ontology, GO_0033106)

Genes (11):
- ATP2C1 (ATPase secretory pathway Ca2+ transporting 1)
- BOK (BCL2 family apoptosis regulator BOK)
- GPR108 (G protein-coupled receptor 108)
- HLA-G (major histocompatibility complex, class I, G)
- PMEL (premelanosome protein)
- RAB18 (RAB18, member RAS oncogene family)
- RNF183 (ring finger protein 183)
- TMEM165 (transmembrane protein 165)
- TRAPPC3 (trafficking protein particle complex subunit 3)
- TRAPPC3L (trafficking protein particle complex subunit 3L)
- VPS13B (vacuolar protein sorting 13 homolog B)

Link: http://amigo.geneontology.org/amigo/term/GO:0033106
